Abnormality of cardiovascular system morphology
Homo sapiens, Enrichr library DisGeNET

Set type: genes associated with a disease
Resource: https://www.disgenet.org

Genes (66):
KIF7, SF3B4, ARID1A, WDR35, CHST3, FANCB, KLHL7, KRAS, IFT80, FGF20, SIN3A, NR2F2, RAI1, FLNA, DEAF1, FRA16E, GREB1L, GATA6, PAH, ESCO2, DVL1, BBS12, TUBB, DYNC2H1, HAND1,
DYNC2I1, HYLS1, SOX11, DHODH, ADAP2, FLII, NKX2-5, DAAM1, VANGL1, MKKS, SMARCE1, STRA6, HAND2, ELN, RET, FGFR1, ARID1B, SMG9, RARB, NODAL, SMARCB1, ASXL1, ZIC3, PIK3CA, PTPN11,
FGFR2, GATA4, ARID2, RB1, CD96, PITX2, SMARCA4, EZH2, FUZ, IQSEC2, DYNC2I2, DMPK, WASF2, CDK13, FOXC1, ITGA8
